Transcription factor: Rbpjl (recombination signal binding protein for immunoglobulin kappa J region-like)
Species: Mus musculus
Database: DoRothEA, low-confidence levels D and E
Confidence scale: A (highest, curated) to E (lowest, predicted from motifs or co-expression)

Confidence E, positive mode of regulation (223):
Gbp4, Klk1b16, Cpa1, Foxe1, Gbp10, Orm1, Klk1b1, Reg4, Spata3, Klk1b3, Msmb, Tex11, Defa17, Fgl1, Hnf4a, Dsg3, Ugt2a3, Clca1, Cetn1, Defa33, C8b, Cblif, Tff1, Try4, Klk1b21,
Ttr, Cpa2, Afm, Crnn, Cpb2, Bod1, Cuzd1, Defa20, Defa25, Defa3, Fgg, Defa23, Dmrtb1, Hmgb4, Foxa2, Cstdc2, Ambp, Epcam, Reg3b, Serpinb3d, Gbp11, Prss3, Cldn3, Klk1, Apoa2,
Cela3a, Reg3g, Apoh, AY761185, Defa27, S100a14, Defa42, Defa34, Defa32, Lipf, Klk1b24, Serpini2, Defa22, Mucl3, Slc39a5, Klk1b8, Sult2a8, Aldob, Ctrb1, Prl, Apoc3, Defa24, Orm2, Tm4sf4, Aqp12,
Klk1b4, Defa35, Muc5ac, Slc2a2, Pla2g1b, Pdia2, Alb, Defa29, Gkn2, Defa43, Tgm3, Znrf4, Gpr15lg, Tmprss2, Sult2a5, Foxa3, Ahsg, Pgc, Defa36, Serpinb13, Krt6b, Hnf1b, Tff2, Orm3, Defa41,
Sis, Cel, Esrp1, Reg1, Gbp8, Fgb, Fshb, Krt6a, Apoa5, Try10, Prss2, Actl7a, Padi1, Reg3d, Ceacam2, Sycn, Pnliprp1, Akap4, Tm4sf5, Prss1, Defa2, Slc17a4, Sult2a1, Odf1, Krt20,
Reg2, Tnp1, Sult2a3, Ins1, Klk1b11, F9, Nr0b2, Star, Sult2a7, Klk13, Pigr, Clps, Serpinb3b, Casr, C8a, Prr30, Ctse, Nkx2-1, Klk1b9, Cela2a, Chga, Defa5, Spink1, Try5, Fabp1,
Krtap11-1, Ins2, Nr5a1, Ceacam10, Ctrc, Krt5, Defa40, Agr2, Klk12, Aadac, Kirrel2, Cela3b, Klk1b5, Serpinb3c, Klk1b22, Klk1b27, Crp, Gc, Cabs1, Gjb2, Fam3d, Prodh2, Gcg, Ubqln3, Gh,
Atp4a, Klk1b26, Defa30, Gbp6, Prm2, Sult2a4, Gbp9, Matn4, Atp4b, Kif12, Cst9, Sprr3, Apcs, Olfm4, Serpinb3a, Defa26, Muc6, Apoa4, Defa39, Actrt2, Defa38, Defa37, Gprin2, Ceacam1, Sult2a2,
Gkn1, Aqp8, Myh6, Krt4, Cdx2, Defa31, Reg3a, Dpep1, Cyp17a1, Gp2, Sult2a6, Bicdl2, Fga, Dlk1, Opalin, Defa21, Habp2, Defa28, Rhcg, Cpb1, Krt78, Pnlip, Tmprss11e
